regulation of protein localization to membrane
Macaca mulatta, Gene Ontology annotations

Any process that modulates the frequency, rate or extent of protein localization to membrane.

Identifier: GO:1905475
Synonyms: regulation of protein localisation in membrane; regulation of protein localization in membrane
Parent terms: is a regulation of protein localization; is a regulation of cellular localization
Regulates: regulates protein localization to membrane
Child terms with annotated genes: regulation of neurotransmitter receptor localization to postsynaptic specialization membrane (18); regulation of exocytic insertion of neurotransmitter receptor to postsynaptic membrane (1); regulation of postsynaptic density protein 95 clustering (1); regulation of protein localization to plasma membrane (92); regulation of protein localization to ciliary membrane (4); regulation of receptor clustering (11); negative regulation of protein localization to membrane (29); positive regulation of protein localization to membrane (62)
Aspect: biological process
Evidence codes: IBA biological aspect of ancestor

Genes annotated directly: involved in, IBA (4):
GPC1 GPC2 GPC3 GPC5

Further genes annotated to more specific terms (130):
- RAMP3 (receptor activity modifying protein 3)
- PKDCC (protein kinase domain containing, cytoplasmic)
- RAP1A (RAP1A, member of RAS oncogene family)
- LDLRAP1 (low density lipoprotein receptor adaptor protein 1)
- AGR2 (anterior gradient 2, protein disulphide isomerase family member)
- AKT1 (AKT serine/threonine kinase 1)
- CLTC (clathrin heavy chain)
- PRNP (prion protein)
- DPP10 (dipeptidyl peptidase like 10)
- RHOG (ras homolog family member G)
- AR (androgen receptor)
- ARHGEF16 (Rho guanine nucleotide exchange factor 16)
- ITGB1 (integrin subunit beta 1)
- GRIPAP1 (GRIP1 associated protein 1)
- WNT3A (Wnt family member 3A)
- ZDHHC7 (zinc finger DHHC-type palmitoyltransferase 7)
- MAPKAPK3 (MAPK activated protein kinase 3)
- DSG1 (desmoglein 1)
- SPTBN1 (spectrin beta, non-erythrocytic 1)
- NETO1 (neuropilin and tolloid like 1)
- HRAS (HRas proto-oncogene, GTPase)
- EGFR (epidermal growth factor receptor)
- AKAP5 (A-kinase anchoring protein 5)
- AP2M1 (adaptor related protein complex 2 subunit mu 1)
- NUMB (NUMB endocytic adaptor protein)
- TGFB1 (transforming growth factor beta 1)
- ARHGAP44 (Rho GTPase activating protein 44)
- ABI3 (ABI family member 3)
- A0A5F8AN00
- BCL2L1 (BCL2 like 1)
- GPER1 (G protein-coupled estrogen receptor 1)
- LYPLAL1 (lysophospholipase like 1)
- ZDHHC2 (zinc finger DHHC-type palmitoyltransferase 2)
- APPL1 (adaptor protein, phosphotyrosine interacting with PH domain and leucine zipper 1)
- PLS1 (plastin 1)
- GRK2 (G protein-coupled receptor kinase 2)
- NKD2 (NKD inhibitor of WNT signaling pathway 2)
- CNST (consortin, connexin sorting protein)
- LOC699292
- ARRB1 (arrestin beta 1)
- LGALS3 (galectin 3)
- PKP1 (plakophilin 1)
- IFT27 (intraflagellar transport 27)
- WNK4 (WNK lysine deficient protein kinase 4)
- PRKACA (protein kinase cAMP-activated catalytic subunit alpha)
- ADAM10 (ADAM metallopeptidase domain 10)
- RHOQ (ras homolog family member Q)
- PDZK1 (PDZ domain containing 1)
- CAMK2D (calcium/calmodulin dependent protein kinase II delta)
- DAB2 (DAB adaptor protein 2)
- ZDHHC5 (zinc finger DHHC-type palmitoyltransferase 5)
- INS (insulin)
- LRRC15 (leucine rich repeat containing 15)
- PRKCE (protein kinase C epsilon)
- PRKCH (protein kinase C eta)
- NBEA (neurobeachin)
- SHISA7 (shisa family member 7)
- VIL1 (villin 1)
- TRAF6 (TNF receptor associated factor 6)
- PIK3CA (phosphatidylinositol-4,5-bisphosphate 3-kinase catalytic subunit alpha)
- VAMP4 (vesicle associated membrane protein 4)
- ATP2C1 (ATPase secretory pathway Ca2+ transporting 1)
- DLG1 (discs large MAGUK scaffold protein 1)
- STAC (SH3 and cysteine rich domain)
- CDH2 (cadherin 2)
- ACTB (actin beta)
- TNFAIP6 (TNF alpha induced protein 6)
- EPHA2 (EPH receptor A2)
- TREM2 (triggering receptor expressed on myeloid cells 2)
- CPLX1 (complexin 1)
- TNF (tumor necrosis factor)
- LRP4 (LDL receptor related protein 4)
- CAMK2G (calcium/calmodulin dependent protein kinase II gamma)
- MESD (mesoderm development LRP chaperone)
- DAG1 (dystroglycan 1)
- WNK3 (WNK lysine deficient protein kinase 3)
- CD81 (CD81 molecule)
- ATP2B4 (ATPase plasma membrane Ca2+ transporting 4)
- CNPY4 (canopy FGF signaling regulator 4)
- CIB1 (calcium and integrin binding 1)
- TMEM108 (transmembrane protein 108)
- MUSK (muscle associated receptor tyrosine kinase)
- ACSL3 (acyl-CoA synthetase long chain family member 3)
- NETO2 (neuropilin and tolloid like 2)
- CDK5 (cyclin dependent kinase 5)
- GSN (gelsolin)
- CSK (C-terminal Src kinase)
- IQSEC2 (IQ motif and Sec7 domain ArfGEF 2)
- KIF5B (kinesin family member 5B)
- LZTFL1 (leucine zipper transcription factor like 1)
- SQSTM1 (sequestosome 1)
- ARF6 (ADP ribosylation factor 6)
- GABARAP (GABA type A receptor-associated protein)
- SIRT6 (sirtuin 6)
- MAGI1 (membrane associated guanylate kinase, WW and PDZ domain containing 1)
- STAC3 (SH3 and cysteine rich domain 3)
- TMEM59 (transmembrane protein 59)
- MMP14 (matrix metallopeptidase 14)
- PPP2R5A (protein phosphatase 2 regulatory subunit B'alpha)
- TMBIM1 (transmembrane BAX inhibitor motif containing 1)
- MRAP (melanocortin 2 receptor accessory protein)
- SHISA6 (shisa family member 6)
- FZD9 (frizzled class receptor 9)
- MAGI3 (membrane associated guanylate kinase, WW and PDZ domain containing 3)
- GPC6 (glypican 6)
- EPHA3 (EPH receptor A3)
- LRP1 (LDL receptor related protein 1)
- CAMK2A (calcium/calmodulin dependent protein kinase II alpha)
- PDPK1 (3-phosphoinositide dependent protein kinase 1)
- DSG3 (desmoglein 3)
- CLIP3 (CAP-Gly domain containing linker protein 3)
- PID1 (phosphotyrosine interaction domain containing 1)
- MAGI2 (membrane associated guanylate kinase, WW and PDZ domain containing 2)
- PRKCI (protein kinase C iota)
- PGRMC1 (progesterone receptor membrane component 1)
- ITGA3 (integrin subunit alpha 3)
- CLN3 (CLN3 lysosomal/endosomal transmembrane protein, battenin)
- VPS26B (VPS26, retromer complex component B)
- NECAB2 (N-terminal EF-hand calcium binding protein 2)
- PRKN (parkin RBR E3 ubiquitin protein ligase)
- OGT (O-linked N-acetylglucosamine (GlcNAc) transferase)
- RACK1 (receptor for activated C kinase 1)
- SFN (stratifin)
- PICALM (phosphatidylinositol binding clathrin assembly protein)
- LYPLA1 (lysophospholipase 1)
- RANGRF (RAN guanine nucleotide release factor)
- GPC4 (glypican 4)
- STX3 (syntaxin 3)
- STAC2 (SH3 and cysteine rich domain 2)
- CAMK2B (calcium/calmodulin dependent protein kinase II beta)
